Organism: Rattus norvegicus
Source: Rat Genome Database disease ontology annotations
Evidence codes: ISO sequence orthology

Genes annotated directly (1):
- Primpol (primase and DNA directed polymerase): ISO from OMIM; ISO from ClinVar PMID:25741868

Disease: Myopia 22, Autosomal Dominant
Identifier: DOID:9003490
Synonyms: MYP22
Parent terms: is a myopia
